Gene list: DNA repair
Species: Homo sapiens
Database: Harmonizome dataset GO Biological Process Annotations 2023
Description: The process of restoring DNA after damage. Genomes are subject to damage by chemical and physical agents in the environment (e.g. UV and ionizing radiations, chemical mutagens, fungal and bacterial toxins, etc.) and by free radicals or alkylating agents endogenously generated in metabolism. DNA is also damaged because of errors during its replication. A variety of different DNA repair pathways have been reported that include direct reversal, base excision repair, nucleotide excision repair, photoreactivation, bypass, double-strand break repair pathway, and mismatch repair pathway. (Gene Ontology, GO_0006281)
Link: http://amigo.geneontology.org/amigo/term/GO_0006281
Set type: biological process
Association: gene-biological process associations from curated gene annotations
Measurement: association by literature curation

Genes (292):
RAD18, NUDT1, POLQ, ABRAXAS1, REC8, RPA4, MUTYH, SIRT1, XRCC4, GCNA, HUWE1, NPM1, GTF2H1, UBE2V2, RECQL4, PRKDC, PWWP3A, MMS19, SUMO1, POLN, ERCC6, EP400, RAD23B, FANCB, PRMT6,
CUL4B, POLA1, FMR1, PMS2, TENT4A, MPG, UBE2A, PSME4, TDP2, APEX2, TREX1, SPRTN, TDG, MEN1, BRCA1, INTS3, EXO1, RAD9B, RAD50, DOT1L, RAD51C, VCP, FBXO6, NHEJ1, SLX4,
TRRAP, TNP1, ATRX, POLD1, ASCC2, BACH1, RAD52, RAD23A, ZBTB1, LIG1, TRIP13, BARD1, DTX3L, PARP3, MC1R, GTF2H5, GADD45A, CETN2, LIG4, MRPL36, FANCI, CDK1, ASCC1, RAD51B, ERCC2,
POLE2, RMI2, EME1, ALKBH3, BABAM2, RHNO1, PPP5C, FAAP20, RNASEH2A, MLH3, RFC5, MRE11, RFC3, BRCA2, DCLRE1A, RNASEH2B, ADPRS, ERCC4, RNF168, XRCC6, RBBP8, MBD4, XPA, FANCM, TP73,
RNF169, RAD51AP1, DDB2, PIAS4, XRCC1, VCPIP1, POLH, USP45, POLD3, NEIL3, RAD21, BTG2, DDB1, CHRNA4, EXO5, UBE2T, KAT5, ATRIP, APEX1, NSMCE4A, UVRAG, NTHL1, RPA2, NEIL1, H2AC25,
MACROH2A1, FANCA, EXD2, HUS1, GTF2H2, UPF1, XRCC3, RAD9A, ZGRF1, PARP9, HPF1, GTF2H2C, CDKN2D, DNA2, SLC30A9, WDHD1, FTO, TICRR, MSH3, REXO4, PARK7, CETN1, ERCC6L2, SMUG1, ALKBH1,
TRAIP, PCNA, CHEK2, TRIM28, PARP2, PMS1, MSH6, FANCG, PARP1, SIRT6, UBE2B, EYA1, KMT5C, ATM, HUS1B, MPND, MGMT, ALKBH2, ERCC8, ENDOV, NUCKS1, FANCE, RFC4, INO80, HINFP,
ASF1A, RPA3, SMARCA5, TIMELESS, NSMCE3, RAD51D, ZNF668, FAAP100, UNG, EID3, RNASEH2C, APTX, FSCN1, EYA3, XRCC5, FANCF, PDS5A, UIMC1, MNAT1, DEPDC1B, RRM2B, RFC2, BLM, NBN, FOXE1,
RECQL, TDP1, MLH1, GTF2H3, ERCC3, FANCL, NSD2, WRN, PDS5B, ABL1, RRM1, PRIMPOL, USP47, NOP53, FAAP24, SMC1A, NEIL2, ACTR5, RPS3, NABP2, MGME1, RECQL5, ERCC1, WDR33, HMGA2,
XPC, LIG3, RAD51, CDCA5, POLI, SETD2, NABP1, POLE, MUS81, SETX, RAD17, STON1, XRCC2, BABAM1, FBH1, EME2, ERCC5, RPA1, TP53, UBE2V1, MTA1, ATXN3, ASCC3, RFWD3, FANCD2,
CHD1L, USP44, RNF8, DDX1, UBE2NL, POLDIP2, DCLRE1B, USP3, CHEK1, WRNIP1, TEX264, ATR, FANCC, TOPBP1, SLX1A, CNOT12, PARP4, COMMD1, CENPX, FAM111A, MSH2, OGG1, H2AX, HROB, INIP,
DCLRE1C, ACTR8, MAD2L2, APLF, SMARCAL1, FEN1, CSNK1E, UBE2N, CIB1, CENPS, KMT5B, HLTF, POLB, GTF2H4, POLL, PNKP, ZRANB3
